TG(18:1(11Z)/18:0/20:4(8Z,11Z,14Z,17Z))
Homo sapiens, Harmonizome dataset HMDB Metabolites of Enzymes

Link: http://www.hmdb.ca/metabolites/HMDB49151
Set type: metabolite
Association: protein-metabolite associations by manual literature curation
Measurement: association by literature curation

Genes (34):
LIPF PLB1 CPT1A LIPA CPT2 MOGAT2 SLC27A1 DGAT2 LIPE CETP PNLIPRP2 PNPLA4 APOA1 APOA5 MTTP APOC3 LIPG APOA4 CEL P4HB PNPLA3 LPL MOGAT3 MGLL MOGAT1
PNLIPRP1 DGAT1 PNLIP CES1 CPT1B APOE CD36 APOB LIPC
